Disease: Endometrial Neoplasms
Species: Homo sapiens
Database: Comparative Toxicogenomics Database
Identifier: MESH:D016889

Marker or mechanism genes (64):
- ABCC9 (ATP binding cassette subfamily C member 9): PMID 23104009
- AKR1B1 (aldo-keto reductase family 1 member B): PMID 23146748
- AKR1B10 (aldo-keto reductase family 1 member B10): PMID 23146748
- AKR1C1 (aldo-keto reductase family 1 member C1): PMID 16338060
- AKR1C3 (aldo-keto reductase family 1 member C3): PMID 16338060
- ARID1A (AT-rich interaction domain 1A): PMID 23104009
- BIRC5 (baculoviral IAP repeat containing 5): PMID 19363521
- CCL2 (C-C motif chemokine ligand 2): PMID 17380299
- CCND1 (cyclin D1): PMID 29232554
- CDH1 (cadherin 1): PMID 8075649
- CDKN1C (cyclin dependent kinase inhibitor 1C): PMID 22064387
- CHD4 (chromodomain helicase DNA binding protein 4): PMID 23104009
- CHFR (checkpoint with forkhead and ring finger domains): PMID 17143476
- CNR1 (cannabinoid receptor 1): PMID 29805589, 32751388
- CNR2 (cannabinoid receptor 2): PMID 29805589
- CXCL8 (C-X-C motif chemokine ligand 8): PMID 17380299
- CYP11A1 (cytochrome P450 family 11 subfamily A member 1): PMID 23200943
- DCN (decorin): PMID 16804899
- EP300 (EP300 lysine acetyltransferase): PMID 23104009
- ESR1 (estrogen receptor 1): PMID 24185510
- ESR2 (estrogen receptor 2): PMID 25437045
- EZH2 (enhancer of zeste 2 polycomb repressive complex 2 subunit): PMID 21903722
- FBXW7 (F-box and WD repeat domain containing 7): PMID 23104009
- FGFR2 (fibroblast growth factor receptor 2): PMID 21936542
- HNF1B (HNF1 homeobox B): PMID 39887605
- HOXA10 (homeobox A10): PMID 21670700
- HOXA11 (homeobox A11): PMID 16804899
- HSD17B2 (hydroxysteroid 17-beta dehydrogenase 2): PMID 23200943
- IGF1R (insulin like growth factor 1 receptor): PMID 21442237
- JAZF1 (JAZF zinc finger 1): PMID 18264096
- LASP1 (LIM and SH3 protein 1): PMID 28232485
- MAP3K4 (mitogen-activated protein kinase kinase kinase 4): PMID 23104009
- MIR200C (microRNA 200c): PMID 22569286
- MLH3 (mutL homolog 3): OMIM 608089
- MSH3 (mutS homolog 3): OMIM 608089
- MSH6 (mutS homolog 6): PMID 10508506
- MTHFR (methylenetetrahydrofolate reductase): PMID 17301261
- MYC (MYC proto-oncogene, bHLH transcription factor): PMID 26656844
- NCAPG (non-SMC condensin I complex subunit G): PMID 34480403
- NFE2L2 (NFE2 like bZIP transcription factor 2): PMID 20530669
- NRIP1 (nuclear receptor interacting protein 1): PMID 27348297
- PAWR (pro-apoptotic WT1 regulator): PMID 15877079
- PGR (progesterone receptor): PMID 23200943
- PLXNA3 (plexin A3): PMID 21933904
- POLD1 (DNA polymerase delta 1, catalytic subunit): PMID 23263490
- PTEN (phosphatase and tensin homolog): PMID 12888921, 16402032, 16804899, 9326929
- RNF144B (ring finger protein 144B): PMID 29724995
- RNF43 (ring finger protein 43): PMID 25344691
- SEMA3B (semaphorin 3B): PMID 21933904
- SEMA3F (semaphorin 3F): PMID 21933904
- SIX1 (SIX homeobox 1): PMID 27259717
- SOCS3 (suppressor of cytokine signaling 3): PMID 16804899
- SPOP (speckle type BTB/POZ protein): PMID 23104009
- SRD5A2 (steroid 5 alpha-reductase 2): PMID 23200943
- SRSF10 (serine and arginine rich splicing factor 10): PMID 21072693
- STAR (steroidogenic acute regulatory protein): PMID 23200943
- SULT2B1 (sulfotransferase family 2B member 1): PMID 25437045
- SUZ12 (SUZ12 polycomb repressive complex 2 subunit): PMID 18264096
- TP53 (tumor protein p53): PMID 7955072
- TRPV1 (transient receptor potential cation channel subfamily V member 1): PMID 32751388
- TRPV2 (transient receptor potential cation channel subfamily V member 2): PMID 32751388
- TSPYL2 (TSPY like 2): PMID 23104009
- VEGFA (vascular endothelial growth factor A): PMID 17380299
- ZEB1 (zinc finger E-box binding homeobox 1): PMID 18622689

Therapeutic target genes (1):
- TNFSF10 (TNF superfamily member 10): PMID 20071162
